Organism: Candida parapsilosis CDC317
Source: Gene Ontology annotations
Aspect: biological process
Evidence codes: IDA direct assay; IEA electronic annotation; IMP mutant phenotype

Genes annotated directly (4):
- CPAR2_601970 (lipase family protein): acts upstream of or within, IEA
- LIP1: acts upstream of or within, IEA
- LIP2: acts upstream of or within, IDA PMID:11895444; IMP PMID:17853941; IEA
- LIP7 (Lip7p): acts upstream of or within, IEA

Further genes annotated to more specific terms (14):
- PXP2 (Pxp2p)
- OSC1
- PLB3
- PLB51
- CPAR2_601730 (uncharacterized protein)
- CPAR2_106260 (uncharacterized protein)
- CPAR2_807720 (uncharacterized protein)
- CPAR2_807710 (uncharacterized protein)
- CPAR2_601750 (uncharacterized protein)
- CPAR2_701130 (lysophospholipase family protein)
- SPO1 (putative carboxylic ester hydrolase)
- CPAR2_601740 (uncharacterized protein)
- CPAR2_601760 (uncharacterized protein)
- PLB5 (Plb5p)

GO term: lipid catabolic process
The chemical reactions and pathways resulting in the breakdown of lipids, compounds soluble in an organic solvent but not, or sparingly, in an aqueous solvent.
Identifier: GO:0016042
Synonyms: lipid breakdown; lipid catabolism; lipid degradation; lipolysis
Parent terms: is a lipid metabolic process; is a catabolic process
Child terms with annotated genes: fatty acid catabolic process (4); phospholipid catabolic process (9); fatty acid derivative catabolic process (1)
